Compound: Cisatracurium besylate
Species: Homo sapiens
Database: DSigDB
Evidence: approved drug, PubChem bioassay activity

Targets (6):
- CHRND (cholinergic receptor nicotinic delta subunit)
- CHRNE (cholinergic receptor nicotinic epsilon subunit)
- CHRNG (cholinergic receptor nicotinic gamma subunit)
- CHRNA1 (cholinergic receptor nicotinic alpha 1 subunit)
- CHRNB1 (cholinergic receptor nicotinic beta 1 subunit)
- CYP3A4 (cytochrome P450 family 3 subfamily A member 4): Potency 10.0 uM
